Organism: Rattus norvegicus
Source: Gene Ontology annotations
Aspect: biological process
Evidence codes: IDA direct assay; IEA electronic annotation; IMP mutant phenotype; ISO sequence orthology; ISS sequence or structural similarity

Genes annotated directly (9):
- Col18a1 (collagen type XVIII alpha 1 chain): acts upstream of or within, ISO
- Prkci (protein kinase C, iota): involved in, ISS; IEA; ISO
- Ager (advanced glycosylation end product-specific receptor): involved in, IMP PMID:22301267
- Gper1 (G protein-coupled estrogen receptor 1): involved in, IDA PMID:23283935
- Mir21 (microRNA 21): involved in, IMP PMID:31759996
- Ecscr: acts upstream of or within, ISO
- Ptpn1 (protein tyrosine phosphatase, non-receptor type 1): involved in, IMP PMID:31502193
- Cd248 (CD248 molecule): acts upstream of or within, ISO
- Bmp4 (bone morphogenetic protein 4): involved in, IMP PMID:12808102

Genes annotated directly: involved in, ISO (14):
- Mir125a (microRNA 125a)
- Ccl2 (C-C motif chemokine ligand 2)
- Mir375 (microRNA 375)
- Ngfr (nerve growth factor receptor)
- Plcg1 (phospholipase C, gamma 1)
- F3 (coagulation factor III, tissue factor)
- Akr1c3 (aldo-keto reductase family 1, member C3)
- Mir132 (microRNA 132)
- Pdcd4 (programmed cell death 4)
- Xbp1 (X-box binding protein 1)
- Cd40lg (CD40 ligand)
- Tnf (tumor necrosis factor)
- RT1-M3-1 (RT1 class Ib, locus M3, gene 1)
- Rgcc (regulator of cell cycle)

Genes annotated directly: involved in, IEA; ISO (6):
Cd160, Cd40, Faslg, Itga4, Tgfb1, Thbs1

Genes annotated directly: acts upstream of, ISO (4):
- Mir101-2 (microRNA 101-2)
- Mir101a (microRNA 101a)
- Mir24-1 (microRNA 24-1)
- Mir24-2 (microRNA 24-2)

GO term: positive regulation of endothelial cell apoptotic process
Any process that activates or increases the frequency, rate or extent of endothelial cell apoptotic process.
Identifier: GO:2000353
Synonyms: positive regulation of apoptosis of endothelial cells; positive regulation of endothelial cell programmed cell death by apoptosis; positive regulation of killing of endothelial cells; positive regulation of programmed cell death of endothelial cells by apoptosis; positive regulation of programmed cell death, endothelial cells
Parent terms: is a positive regulation of apoptotic process; is a regulation of endothelial cell apoptotic process
Regulates: positively regulates endothelial cell apoptotic process
